Phenotype: RNA accumulation: decreased (allyl alcohol)
Species: Saccharomyces cerevisiae S288C
Database: Saccharomyces Genome Database phenotype annotations
Parent terms: is a RNA accumulation: decreased

Genes whose perturbation gives this phenotype (1):
- GND1 (phosphogluconate dehydrogenase (decarboxylating) GND1): null, classical genetics, although basal levels of GLR1 mRNA expression are similar to wt cells, the upregulation of GLR1 mRNA PMID:41009611; null, classical genetics, although basal levels of GSH1 mRNA expression are similar to wt cells, the upregulation of GSH1 mRNA PMID:41009611
